Organism: Homo sapiens
Source: miEAA, HMDD precursor

microRNAs (1):
hsa-mir-424

microRNA set: Skin Hemangioma
